GO term: galactose catabolic process
Species: Homo sapiens
Database: Gene Ontology annotations
Description: The chemical reactions and pathways resulting in the breakdown of galactose, the aldohexose galacto-hexose.
Identifier: GO:0019388
Synonyms: galactose breakdown; galactose catabolism; galactose degradation
Parent terms: is a galactose metabolic process; is a hexose catabolic process
Child terms with annotated genes: beta-D-galactose catabolic process via UDP-galactose, Leloir pathway (5)
Aspect: biological process
Evidence codes: IBA biological aspect of ancestor; IDA direct assay; IEA electronic annotation

Genes annotated directly (5):
- GLB1L (galactosidase beta 1 like): involved in, IBA
- GLB1 (galactosidase beta 1): involved in, IBA; IEA
- GALE (UDP-galactose-4-epimerase): involved in, IDA PMID:16302980; IEA
- GLB1L2 (galactosidase beta 1 like 2): involved in, IBA
- GLB1L3 (galactosidase beta 1 like 3): involved in, IBA

Further genes annotated to more specific terms (4):
GALK1, GALM, GALT, PGM1
